ATAC complex
Caenorhabditis elegans, Gene Ontology annotations

A chromatin remodeling complex that regulates transcription via acetylation primarily of nucleosomal histones H3 and possibly H4. Shares the histone acetylation (HAT) module of GCN5/PCAF-ADA2-ADA3-SGF29 (or orthologs) with the related SAGA complex (GO:0000124). Contains HAT subunits GCN5 or PCAF in a mutually exclusive manner. In addition to the HAT module contains DR1/NC2B, KAT14, MBIP, WDR5, YEATS2 and ZZZ3 or orthologs. Also regulates the activity of non-histone targets and orchestrates mitotic progression by regulating Cyclin A degradation through acetylation.

Identifier: GO:0140672
Synonyms: Ada two A containing complex; Ada Two-A containing complex; Ada-Two-A-containing complex; ADA2A-containing complex; G-ATAC complex; KAT2A-containing ATAC complex
Parent terms: is a SAGA-type complex
Aspect: cellular component
Evidence codes: IBA biological aspect of ancestor

Genes annotated directly (1):
- pcaf-1 (histone acetyltransferase): part of, IBA
